# protein phosphatase activator activity

Organism: Candidozyma auris
Source: Gene Ontology annotations
Aspect: molecular function
Evidence codes: IEA electronic annotation

Binds to and increases the activity of a protein phosphatase.

Genes annotated directly (1):
- B9J08_000733: enables, IEA

Identifier: GO:0072542
Parent terms: is a phosphatase activator activity; is a protein phosphatase regulator activity
